# LINC02285

Organism: Homo sapiens
Source: Enrichr library lncHUB lncRNA Co-Expression
Set type: genes whose expression correlates most with the named gene across public RNA-seq samples
Resource: https://amp.pharm.mssm.edu/lnchub/

Genes (100):
ACAP1, ADA, AIF1, APBB1IP, ARHGAP15, ARHGAP30, ARHGAP4, ARHGAP9, ARHGDIB, ARRB2, C1orf162, CARMIL2, CBFA2T3, CD1A, CD1B, CD1C, CD1D, CD1E, CD2, CD247, CD300A, CD3D, CD3E, CD3G, CD4,
CD6, CD7, CD8A, CD8B, CERKL, CORO1A, CXorf65, CYTH4, DEF6, DNTT, DOK2, EVI2A, FAM78A, FERMT3, FLT3LG, FMNL1, GMFG, GPSM3, GRAP2, HCLS1, HCST, ICAM3, IKZF1, ITGAL, LAIR1,
LAPTM5, LAT, LCK, LCP2, LIMD2, LST1, LTB, LY86, MFNG, MZB1, NCF4, OR10R2, PARVG, PSMB11, PSTPIP1, PTCRA, PTPN7, PTPRCAP, PVRIG, RAC2, RASAL3, RCSD1, RHOG, RNASE6, RNASEH2B,
RNF166, S1PR4, SASH3, SELPLG, SEPTIN1, SH2D1A, SH3TC1, SIT1, SLA, SLAMF1, SNX20, SPI1, TBC1D10C, TCF7, TESPA1, TIPE2, TMC8, TMEM131L, TMIGD2, TRAF3IP3, TRAT1, UBASH3A, VAV1, WAS, ZAP70
